# PD071277

Organism: Homo sapiens
Source: Probes & Drugs

Targets (12):
- KDM4E (lysine demethylase 4E): biochemical pActivity 4.65
- MAOA (monoamine oxidase A): biochemical pActivity 4.77
- NISCH (nischarin): biochemical pActivity 7.16
- ADRA2A (adrenoceptor alpha 2A): biochemical pActivity 4.58
- ADRA2C (adrenoceptor alpha 2C): biochemical pActivity 4.58
- HSD17B10 (hydroxysteroid 17-beta dehydrogenase 10): biochemical pActivity 4.5
- ALDH1A1 (aldehyde dehydrogenase 1 family member A1): biochemical pActivity 4.4
- ADRA2B (adrenoceptor alpha 2B): biochemical pActivity 4.58
- CYP2D6 (cytochrome P450 family 2 subfamily D member 6 (gene/pseudogene)): biochemical pActivity 4.4
- HPGD (15-hydroxyprostaglandin dehydrogenase): biochemical pActivity 4.4
- CYP1A2 (cytochrome P450 family 1 subfamily A member 2): biochemical pActivity 5.3
- MAOB (monoamine oxidase B): biochemical pActivity 5.08
